Organism: Homo sapiens
Source: Gene Ontology annotations
Aspect: biological process
Evidence codes: IEA electronic annotation; IMP mutant phenotype; ISS sequence or structural similarity

Genes annotated directly (4):
- DCLRE1B (DNA cross-link repair 1B): involved in, ISS; IEA
- NBN (nibrin): involved in, IMP PMID:16374507
- MRE11 (MRE11 double strand break repair nuclease): involved in, IMP PMID:16374507
- RAD50 (RAD50 double strand break repair protein): involved in, IMP PMID:16374507

GO term: telomeric 3' overhang formation
The formation of the single stranded telomeric 3' overhang, a conserved feature that ranges in length from 12 nt in budding yeast to approximately 500 nt in humans.
Identifier: GO:0031860
Synonyms: telomere 3'-end processing
Parent terms: is a DNA strand elongation; part of telomere capping
